Organism: Rattus norvegicus
Source: Rat Genome Database disease ontology annotations
Evidence codes: ISO sequence orthology

Genes annotated directly (1):
- Ddr2 (discoidin domain receptor tyrosine kinase 2): ISO from OMIM; ISO from ClinVar PMID:17576681

Disease: Warburg-Cinotti Syndrome
A disease characterized by progressive corneal neovascularization, keloid formation, chronic skin ulcers, wasting of subcutaneous tissue, flexion contractures of the fingers, and acroosteolysis.
Identifier: DOID:9000662
Synonyms: WRCN
Parent terms: is a corneal neovascularization; is a Keloid; is a Acro-Osteolysis; is a Contracture
